Organism: Xenopus tropicalis
Source: Alliance of Genome Resources disease annotations
Evidence codes: IEA electronic annotation

Associated genes (3):
- hmgcr (3-hydroxy-3-methylglutaryl-CoA reductase): marker via orthology, IEA based on Hmgcr (Rno)
- abca1 (ATP binding cassette subfamily A member 1): marker via orthology, IEA based on Abca1 (Rno)
- polg (polymerase (DNA) gamma, catalytic subunit): implicated via orthology, IEA based on POLG (Hsa)

Disease: premature menopause
An ovarian dysfunction that is the loss of normal ovarian function before age 40.
Identifier: DOID:10787
Synonyms: menopause praecox
Parent terms: is a ovarian dysfunction
